# PMC3501361-supp Jem.20120833 JEM 20120833 TableS9.xls-naive Vs Memory up-Unnamed 1

Organism: Homo sapiens
Source: Enrichr library Rummagene signatures
Set type: gene sets mined from supplementary tables of open-access papers
Resource: https://rummagene.com/

Labelled up (223):
LAIR1, RADX, WNT10A, ABHD17B, TBL1Y, SERPINI1, MTERF2, IL21R, DAZL, MTCL1, SCN3A, MATK, ICAM2, APH1A, CXCR4, RP9, SEMA4A, FMO5, ZNF735, P2RY14, TCL1A, RAPGEF5, TMEM220, FCRL2, DEF8,
RNF24, RAPGEF6, KANSL1L, SUGCT, RRBP1, FCRL1, HELQ, CLEC2D, CERS6, CPD, MCTP2, ITPR1, ZFP36L1, TPST1, PRR5L, SSBP2, SATB1, DAZ1, FMO1, CD22, PTPN7, ZNF486, LCK, GPR160, ZHX3,
CAMTA1, OSBPL1A, CERK, CARMIL1, BCL7A, CORO2B, NFYA, ZNF318, PCDH9, DTX4, TBL1X, CLCN4, HOXB2, DTX1, TNFSF12-TNFSF13, CCNG2, SKAP1, ADGRD1, ZNF667, IGFBP4, CCL28, SPRY1, DACT1, SUSD1, NREP,
CD200, FAM53B, CTNND1, CHMP1B, NIPAL4, SOBP, MACROD2, GNG8, FCGBP, ICOSLG, KLF4, UXS1, VPREB3, ZNF679, TBXA2R, LIX1, DENND3, TRAK2, BACH2, DDIAS, CD9, ARMH1, CD74, ZNF722, TCTN1,
IL4R, MYO1B, JARID2, MEF2C, SIPA1L1, SH3BP2, OGFRL1, DAZ3, SLC2A5, GPR155, ENAH, ZAP70, MAP3K8, CEMIP2, SH3BP4, GALNT6, FCER2, ARRDC4, SYT17, CABYR, PLEKHA1, VAV3, NCK2, KBTBD11, GCM1,
GALNT2, ST6GALNAC3, TENT5A, IL6ST, SP1, MEGF6, PHACTR1, HYCC1, GPSM1, GANAB, IRS1, LEF1, PPFIBP1, DAZ4, PHLPP1, ATP10D, HS3ST1, GSDME, HVCN1, HNRNPLL, TMEM263, HS3ST3B1, THRB, TREML2, ITPKB,
ABCB4, LAIR2, CNN3, WWOX, CAMK2D, ZNF831, TAPT1, SERPINE2, RMI2, SLAMF1, TUBGCP3, BTLA, CCN2, SORL1, UBASH3B, PELI2, TCL1B, APBB2, NFATC3, CA2, PIK3C2B, SMAD3, P2RX1, TNFSF12, SLC39A8,
ADARB1, AFF3, TBC1D1, MYBPC2, ZBTB16, DPPA4, MAML3, PIK3IP1, TUSC1, H1-10, CCR7, RETREG1, NETO1, GCNT1, EPB41L2, TSPAN13, HMCES, SIAH2, FBXO15, LRATD2, CLEC4A, ZNF506, APCDD1, DZIP3, SESN1,
FOXO1, SNX30, DAZ2, BCL6, IRS2, AGO4, PDK4, ABCB1, FZD6, MAPK13, SPRED2, LARGE1, APLP2, PLPP5, CA11, L3MBTL4, MVB12B, DSP, YBX3, CXCR5, DBNDD1, CMTM3, APBB1

Study: PMC3501361
